Organism: Mus musculus
Source: miEAA, GO Annotations indirect mature

microRNAs (7):
- mmu-miR-15a-5p
- mmu-miR-1903
- mmu-miR-301b-3p
- mmu-miR-340-5p
- mmu-miR-3470b
- mmu-miR-425-5p
- mmu-miR-677-5p

microRNA set: sequestering of BMP from receptor via BMP binding (GO:0038098)
